Gene list: SNU886
Species: Homo sapiens
Database: Harmonizome dataset CCLE Cell Line Gene Mutation Profiles
Description: cell line derived from liver (Cancer Cell Line Encyclopedia)
Set type: cell line
Association: gene-cell line associations by mutation of gene in cell line
Measurement: gene mutation by hybrid capture sequencing

Genes (117):
AAK1, ACACB, ADAM28, ADAMTS18, ADGRG4, AKAP12, ALPK1, ARHGAP26, ARNT, ASPH, AURKC, BRD2, CAMK2A, CASP9, CDC42BPG, CDK11B, CEP43, CHD1, CHUK, CLTCL1, CYP1B1, DACH1, DDR2, DLC1, DNAH8,
DNMT1, DYRK1A, EGFR, ELK1, ERC1, ERCC3, EXT1, F8, FGFR3, FLI1, FLNA, FLT4, FMN2, FN1, FURIN, GRIA3, GUCY2C, HIF1A, HNF1A, IGF1R, ILK, INPP4B, INSRR, ITGB1, ITGB6,
ITPR2, KAT6B, KLK7, LATS2, MAMDC4, MAML3, MAP2K1, MAP3K13, MAP3K14, MAP3K19, MAPKBP1, MARK1, MAX, MCL1, MECOM, MKRN3, MSH2, MYLK, MYO3B, NCAM1, NCOA3, NEK3, NPM1, NPR1, NPRL2,
NR1H2, NSD2, PAK6, PAX3, PDE4DIP, PDK2, PDK4, PI4K2B, PIP5K1C, PKN1, PLD1, PLEKHA5, PRKCA, PRKCD, PRKDC, RAD51B, RECQL4, RIOK3, ROBO1, RPS6KB1, SEPTIN3, STK31, TBCK, TCL6, TEC,
TET1, TGFBR2, TLE1, TLK1, TLK2, TNK2, TP53, TP63, TPM3, TPO, TRPS1, TSC2, TTBK1, TTN, VEGFC, WLS, WNK3
